MP_DECREASED_LIVER_ENZYME_COENZYME_LEVEL
Mus musculus, MSigDB 2026.2.Mm, Mammalian Phenotype Ontology

reduction in the level of any enzyme or their cofactors, that act as catalysts to induce chemical changes in other substances, in the liver

Exact source: MP:0014783

Members (8):
- Arv1 (ARV1 homolog, fatty acid homeostasis modulator)
- Pank1 (pantothenate kinase 1)
- Nr1i2 (nuclear receptor subfamily 1, group I, member 2)
- Coq8a (coenzyme Q8A)
- Acsm3 (acyl-CoA synthetase medium-chain family member 3)
- Coq9 (coenzyme Q9)
- Gckr (glucokinase regulatory protein)
- C3 (complement component 3)
